Therapeutic Target Database, clinical trial target

Drugs by highest clinical status
Phase 2: PF-07901801


Target: CD47-SHPS1 interaction (CD47-SHPS1 PPI)
